Organism: Rattus norvegicus
Source: miEAA, miRTarBase mature

microRNAs (1):
- rno-miR-29b-3p

microRNA set: Col5a3
